Organism: Homo sapiens
Source: ChEA3 tissue library, lung
Content: genes co-expressed with the factor in samples of this tissue

Co-expressed genes (300):
DEFB109B, FAM25BP, CLDN34, OR6U2P, RP11-481L19.3, LGALS9DP, CYP4A26P, RP13-210D15.4, CTC-312O10.2, RP11-481L19.2, RP11-741G21.1, RP11-84A14.6, GPR79P, AC131097.4, RP11-131M6.1, CTD-2285G11.1, GRIFIN, OR5BK1P, BCRP1, RP11-402G3.5, XX-FW81066F1.2, RP13-228J13.10, PTP4A1P6, RP11-508N22.9, FXYD6-FXYD2,
MRPL35P3, HCG22, RP1-172H20.4, OR5E1P, OR8T1P, AC007272.3, OR5BT1P, NIPA2P1, OR52H2P, MED28P8, RP11-403I13.4, RP11-727A23.8, GS1-124K5.8, RP11-672F9.1, RP11-403I13.9, RP11-15B24.3, FAM74A3, AC073464.7, OR10AB1P, TRIM26BP, ACSM5P1, BMS1P21, AC005779.2, IFITM4P, AC016582.2,
RP11-848G14.2, RP5-937E21.8, COX7BP2, ENPP7P5, SPINK7, RP11-586K12.13, FAM238A, RP11-113C12.4, OR2A42, BP-2171C21.2, REG3G, CCDC196, RP11-303G3.6, AC055876.1, OR7E101P, RP11-613H2.1, GPAA1P1, RP3-511B24.5, FAM25A, RP11-644F5.15, CTC-250P20.2, AC004381.8, OR52V1P, CCL27, AC007283.4,
LINC02881, PFN1P4, RPL23AP34, RP11-690I21.3, OR2A1, NUP210P3, RP11-477J21.2, SIGLEC22P, BMS1P3, KRT18P60, RP13-210D15.9, PLGLA, OOSP1, RP11-166N6.3, OR5BA1P, AL450992.6, MYH7, PGBD4P3, PDZK1P1, LY6L, RP11-505K9.4, ENPP7P7, RP11-1281K21.2, AQP2, RP11-403P17.5,
AC009120.3, C14orf180, RP11-100G15.12, GOLGA8M, AC010642.2, BMS1P7, CYP2G1P, RP11-346J10.2, OR6E1P, RP5-1173I20.1, AGAP13P, SPATA20P1, RHOXF1P1, RP11-605P22.1, AC093063.2, RP11-23J9.7, RP11-382B18.5, RP13-644M16.4, RP11-231C14.6, CSPG4P5, ETDB, AC090774.2, RP11-368M16.7, PTMAP4, RP11-645C24.4,
ZNF705A, CR848007.2, RP11-506K19.1, RP11-343C2.7, RP11-343C2.9, ANKRD62P1, DPYS, PGAM2, RP11-192N10.2, PPP1R2P4, AC073135.8, CICP6, RP11-157L3.6, RP11-402G3.3, UGT2B10, KRT8P47, AC018804.6, RP11-274B21.13, ENPP7P4, YTHDF3, RP11-106M3.2, RP11-141C7.2, RNF186, FAM151A, DPPA2P4,
PLGLB2, VENTXP6, RP11-322N21.2, RSU1P3, RP11-369J21.13, TSSK1B, RP4-665N4.4, CTD-2649C14.1, AC213203.1, RP11-752G15.4, AC005041.11, RP11-182J1.14, CDRT15, HMGN2P28, TDH, OR56B4, RP11-266K4.1, TSSK2, RP11-123K3.4, IGHE, PDE4DIPP4, ADAM21, MBL3P, PCBP2P1, KRTAP5-2,
RP11-23J9.6, RP11-184J23.2, GKN3P, RP11-686G8.1, PFN1P3, RP11-346M5.1, DEFB109A, RP11-986G18.3, SULT1A3, LAP3, ANKRD20A17P, AC114737.3, PFN1P6, RP11-702H23.2, MRPS6P2, UGT2B17, AC018735.1, CSPG4P13, CTD-2313N18.7, BMS1P4, VPS11, RP11-551L14.8, ULK4P2, AL365273.1, TUBA3E,
RP11-576N17.3, PFN1P8, AP005242.1, ACKR5, AC243587.1, HMGN2P5, RPS21P4, SMIM10L2B, RP11-340E6.1, HCG27, RP11-1280N14.3, RP11-74M13.5, RP11-1305N21.3, SPAAR, RP11-440I14.4, TRPV5, KIAA0040, C5orf67, CYP4F25P, RPL23AP51, MED28P7, HMGN2P38, WASHC2FP, RP11-250H24.2, IMPA1P1,
RP13-33H18.1, AC007875.2, DEFB109D, AC007389.1, RP11-795F19.5, ANKRD18CP, RNASE2, OR4B2P, SIGLEC10, IRF5P1, AC023908.1, RP4-614O4.11, RBBP4P2, UBE2Q2P11, CLCP1, TRGV1, AC027682.1, CLEC19A, GPR146, RP11-342A23.1, DPPA2P3, RP11-206L10.8, RP11-213G2.1, RNASE3, RP11-50E11.2,
FAM91A3P, NCAPGP2, AC005822.1, RP11-404P21.9, ZDHHC4P1, HMGN2P35, RP11-322E11.6, RP11-433C9.3, CCND2P1, FOXS1, OR56A7P, TNNI3K, CH17-385C13.2, AC144568.4, BTNL10P, SNX18P26, CTC-527H23.1, GCSHP3, CTD-2547E10.6, OR2A4, TAS2R12P, PRR13P1, RP11-392E22.5, CDRT15P1, RP11-360D2.1,
GLUD1P6, TMED11P, ZNF512, RP11-353N4.5, PPP1R2P1, CSNK2A3, PRSS51, ENDOU, RP11-697N18.3, CASP1P2, RP11-474N8.9, BPIFB9P, ENPP7P1, SMURF2P1, RP11-119J18.1, ENPP7P14, FAM91A1, TUBA3D, HSD3BP5, GXYLT1P4, ACMSD, NUTF2P3, GJA9, CADM3, PARGP1

Transcription factor: HSFY2 (heat shock transcription factor Y-linked 2)
